Organism: Homo sapiens
Source: miEAA, NPInter mature

microRNAs (1):
- hsa-miR-106a-3p

microRNA set: RP11-666N19.1
